negative regulation of endodermal cell fate specification (GO:0042664)
Mus musculus, miEAA, GO Annotations indirect mature

microRNAs (15):
mmu-miR-122-5p mmu-miR-134-5p mmu-miR-139-5p mmu-miR-296-5p mmu-miR-3089-5p mmu-miR-3475-3p mmu-miR-466b-3p mmu-miR-466c-3p mmu-miR-466p-3p mmu-miR-470-5p mmu-miR-490-3p mmu-miR-493-3p mmu-miR-5114 mmu-miR-5133 mmu-miR-546
